GO term: positive regulation of regulation of ascospore wall (1->3)-beta-D-glucan biosynthetic process
Species: Nakaseomyces glabratus CBS 138
Database: Gene Ontology annotations
Description: Any process that activates or increases the frequency, rate or extent of ascospore wall (1->3)-beta-D-glucan biosynthetic process.
Identifier: GO:0140748
Parent terms: is a regulation of ascospore wall (1->3)-beta-D-glucan biosynthetic process; is a positive regulation of (1->3)-beta-D-glucan biosynthetic process; is a positive regulation of cell cycle process; is a positive regulation of reproductive process
Regulates: positively regulates ascospore wall (1->3)-beta-D-glucan biosynthetic process
Aspect: biological process
Evidence codes: IEA electronic annotation

Genes annotated directly (1):
- RHO1 (Rho family GTPase RHO1): acts upstream of or within, IEA
